Organism: Canis lupus familiaris
Source: Gene Ontology annotations
Aspect: cellular component
Evidence codes: IEA electronic annotation

Genes annotated directly (2):
- MPHOSPH8 (M-phase phosphoprotein 8): part of, IEA
- TASOR (transcription activation suppressor): part of, IEA

GO term: HUSH complex
A protein complex that mediates transcriptional silencing of mobile genetic elements, such as retroviruses and transposable elements. In human, it is composed of TASOR, PPHLN1 and MPHOSPH8.
Identifier: GO:0140283
Parent terms: is a chromatin silencing complex
